Organism: Drosophila melanogaster
Source: Alliance of Genome Resources disease annotations
Further genes annotated only to more specific terms: 538
Evidence codes: IEA electronic annotation

Associated genes (198):
- 14-3-3zeta: implicated, CEA (14-3-3ζ<K52N>) PMID:36001342
- Acsl: implicated via orthology, IEA based on ACSL4 (Hsa)
- Act42A: implicated via orthology, IEA based on ACT1 (Sce)
- Act57B: implicated via orthology, IEA based on ACT1 (Sce)
- Act5C: implicated via orthology, IEA based on ACT1 (Sce)
- Act79B: implicated via orthology, IEA based on ACT1 (Sce)
- Act87E: implicated via orthology, IEA based on ACT1 (Sce)
- Act88F: implicated via orthology, IEA based on ACT1 (Sce)
- AIF: implicated via orthology, IEA based on AIFM1 (Hsa)
- al: implicated via orthology, IEA based on ARX (Hsa)
- Ank2: implicated, CEA (P{KK104937}unspecified) PMID:23390136
- Arms: implicated via orthology, IEA based on KIDINS220 (Hsa)
- Arp53D: implicated via orthology, IEA based on ACT1 (Sce)
- Art7 (Arginine methyltransferase 7): implicated via orthology, IEA based on PRMT7 (Hsa)
- Bap55: implicated via orthology, IEA based on ACTL6B (Hsa)
- beta-Spec: implicated via orthology, IEA based on SPTBN1 (Hsa)
- bnl: implicated via orthology, IEA based on Fgf13 (Mmu)
- BOD1: implicated, CEA (P{TRiP.HMS00720}unspecified) PMID:27166630; CEA (P{GD11677}unspecified) PMID:27166630; CEA (P{KK102939}unspecified) PMID:27166630
- Br140 (Bromodomain-containing protein, 140kD): implicated via orthology, IEA based on BRPF1 (Hsa)
- brun: implicated via orthology, IEA based on Trappc9 (Mmu)
- BRWD3: implicated via orthology, IEA based on PHIP (Hsa)
- btl: implicated via orthology, IEA based on FGFR1 (Hsa), FGFR2 (Hsa)
- CalpA: implicated, CEA (P{TRiP.JF03391}unspecified) PMID:35447243
- Cc2d2a: implicated via orthology, IEA based on CC2D2A (Hsa)
- CCT1: implicated via orthology, IEA based on TCP1 (Hsa)
- Cdc42 (Cell division cycle 42): implicated via orthology, IEA based on CDC42 (Hsa)
- Cdk12: implicated via orthology, IEA based on CDK13 (Hsa)
- Cdk8 (Cyclin-dependent kinase 8): implicated via orthology, IEA based on CDK8 (Hsa)
- CG11089: implicated via orthology, IEA based on ATIC (Hsa)
- CG11313: implicated via orthology, IEA based on HPN (Hsa)
- CG11836: implicated via orthology, IEA based on HPN (Hsa)
- CG14618: implicated via orthology, IEA based on TRM10 (Sce)
- CG14892 (uncharacterized protein): implicated via orthology, IEA based on HPN (Hsa)
- CG15141: implicated via orthology, IEA based on UBR7 (Hsa)
- CG15262: implicated via orthology, IEA based on CNOT2 (Hsa)
- CG17026 (uncharacterized protein): implicated via orthology, IEA based on IMPA1 (Hsa)
- CG17027: implicated via orthology, IEA based on IMPA1 (Hsa)
- CG17028: implicated via orthology, IEA based on IMPA1 (Hsa)
- CG17029: implicated via orthology, IEA based on IMPA1 (Hsa)
- CG1894: implicated via orthology, IEA based on KAT8 (Hsa)
- CG2201: implicated via orthology, IEA based on CHKB (Hsa)
- CG30414: implicated via orthology, IEA based on HPN (Hsa)
- CG33458: implicated via orthology, IEA based on HPN (Hsa)
- CG33459: implicated via orthology, IEA based on HPN (Hsa)
- CG3505: implicated via orthology, IEA based on HPN (Hsa)
- CG43336: implicated via orthology, IEA based on HPN (Hsa)
- CG5776: implicated via orthology, IEA based on AFG2A (Hsa)
- CG5909 (uncharacterized protein): implicated via orthology, IEA based on HPN (Hsa)
- CG6066: implicated via orthology, IEA based on NKAP (Hsa)
- CG6865: implicated via orthology, IEA based on HPN (Hsa)
- CG7183: implicated via orthology, IEA based on CCDC174 (Hsa)
- CG7483: implicated via orthology, IEA based on EIF4A3 (Hsa)
- CG7857: implicated via orthology, IEA based on OTUD6B (Hsa)
- CG9391: implicated via orthology, IEA based on IMPA1 (Hsa)
- chico: implicated, CEA (P{ry11}chico<1>) PMID:27048332
- CkIIalpha: implicated via orthology, IEA based on CSNK2A1 (Hsa)
- CkIIbeta: implicated via orthology, IEA based on CSNK2B (Hsa)
- Clbn: implicated via orthology, IEA based on NEMF (Hsa)
- Cog6: implicated via orthology, IEA based on COG6 (Hsa)
- Cph: implicated via orthology, IEA based on BCL11A (Hsa), BCL11B (Hsa)
- Cul4: implicated via orthology, IEA based on Cul4b (Mmu)
- CycK: implicated via orthology, IEA based on CCNK (Hsa)
- Dap160: implicated, CEA (P{TRiP.JF01918}unspecified) PMID:35447243
- Datp: implicated via orthology, IEA based on NUDT2 (Hsa)
- Dcps: implicated via orthology, IEA based on DCPS (Hsa)
- Deaf1: implicated via orthology, IEA based on DEAF1 (Hsa)
- dlg1: implicated via orthology, IEA based on DLG3 (Hsa)
- drl: implicated, CEA (P{GD14371}unspecified) PMID:25935478; CEA (P{GD2537}unspecified) PMID:25935478
- dve: implicated via orthology, IEA based on SATB1 (Hsa)
- Dys: implicated via orthology, IEA based on DMD (Hsa)
- eag: implicated via orthology, IEA based on KCNH1 (Hsa)
- Elo68alpha: implicated via orthology, IEA based on ELOVL4 (Hsa)
- Elo68beta: implicated via orthology, IEA based on ELOVL4 (Hsa)
- Elp2: implicated via orthology, IEA based on Elp2 (Mmu)
- enok: implicated via orthology, IEA based on KAT6B (Hsa)
- esc: implicated via orthology, IEA based on EED (Hsa)
- escl: implicated via orthology, IEA based on EED (Hsa)
- Fibp: implicated via orthology, IEA based on FIBP (Hsa)
- Gdi (GDP dissociation inhibitor): implicated via orthology, IEA based on GDI1 (Hsa)
- Glut1: implicated via orthology, IEA based on SLC2A1 (Hsa)
- Graf: implicated via orthology, IEA based on OPHN1 (Hsa)
- hbn: implicated via orthology, IEA based on ARX (Hsa)
- His1:CG31617 (histone H1): implicated via orthology, IEA based on H1-4 (Hsa)
- His1:CG33801: implicated via orthology, IEA based on H1-4 (Hsa)
- His1:CG33804: implicated via orthology, IEA based on H1-4 (Hsa)
- His1:CG33807: implicated via orthology, IEA based on H1-4 (Hsa)
- His1:CG33810: implicated via orthology, IEA based on H1-4 (Hsa)
- His1:CG33813: implicated via orthology, IEA based on H1-4 (Hsa)
- His1:CG33816: implicated via orthology, IEA based on H1-4 (Hsa)
- His1:CG33819: implicated via orthology, IEA based on H1-4 (Hsa)
- His1:CG33822: implicated via orthology, IEA based on H1-4 (Hsa)
- His1:CG33825: implicated via orthology, IEA based on H1-4 (Hsa)
- His1:CG33828: implicated via orthology, IEA based on H1-4 (Hsa)
- His1:CG33831 (histone H1): implicated via orthology, IEA based on H1-4 (Hsa)
- His1:CG33834: implicated via orthology, IEA based on H1-4 (Hsa)
- His1:CG33837: implicated via orthology, IEA based on H1-4 (Hsa)
- His1:CG33840: implicated via orthology, IEA based on H1-4 (Hsa)
- His1:CG33843: implicated via orthology, IEA based on H1-4 (Hsa)
- His1:CG33846: implicated via orthology, IEA based on H1-4 (Hsa)
- His1:CG33849: implicated via orthology, IEA based on H1-4 (Hsa)
- His1:CG33852: implicated via orthology, IEA based on H1-4 (Hsa)
- His1:CG33855: implicated via orthology, IEA based on H1-4 (Hsa)
- His1:CG33858 (histone H1): implicated via orthology, IEA based on H1-4 (Hsa)
- His1:CG33861: implicated via orthology, IEA based on H1-4 (Hsa)
- His1:CG33864: implicated via orthology, IEA based on H1-4 (Hsa)
- Hn: implicated via orthology, IEA based on PAH (Hsa)
- HnRNP-K: implicated via orthology, IEA based on HNRNPK (Hsa)
- Hr3: implicated via orthology, IEA based on RORA (Hsa)
- Hr38: implicated via orthology, IEA based on NR4A2 (Hsa)
- hth: implicated via orthology, IEA based on MEIS2 (Hsa)
- htl: implicated via orthology, IEA based on FGFR1 (Hsa), FGFR2 (Hsa)
- HUWE1: implicated via orthology, IEA based on HUWE1 (Hsa)
- if: implicated, CEA (P{TRiP.JF02695}unspecified) PMID:35447243
- IleRS: implicated via orthology, IEA based on IARS1 (Hsa)
- INPP5E: implicated via orthology, IEA based on INPP5E (Hsa)
- Irk1: implicated via orthology, IEA based on KCNJ6 (Hsa)
- Jarid2: implicated via orthology, IEA based on JARID2 (Hsa)
- kar: implicated via orthology, IEA based on SLC16A2 (Hsa)
- Kdm3: implicated via orthology, IEA based on KDM3B (Hsa)
- Kdm5 (Lysine demethylase 5): implicated, CEA (Kdm5<140>) PMID:36803422; CEA (M{Kdm5.A512P.HA}unspecified) PMID:29490272; CEA (M{Kdm5.JmjC.HA}unspecified) PMID:29490272
- kto: implicated via orthology, IEA based on MED12 (Hsa)
- l(2)gd1: implicated via orthology, IEA based on CC2D1A (Hsa)
- l(2)k05819: implicated via orthology, IEA based on TMEM94 (Hsa)
- Larp7: implicated via orthology, IEA based on LARP7 (Hsa)
- lovit: implicated via orthology, IEA based on SLC45A1 (Hsa)
- M6: implicated, CEA (P{UAS-M6.G}unspecified) PMID:25224183; CEA (P{EPgy2}M6<EY07032>) PMID:25224183
- me31B: implicated via orthology, IEA based on DDX6 (Hsa)
- Med (Medea): implicated via orthology, IEA based on SMAD4 (Hsa)
- MED25: implicated via orthology, IEA based on MED25 (Hsa)
- Mef2 (Myocyte enhancer factor 2): implicated via orthology, IEA based on mef-2 (Cel)
- Mitf: implicated via orthology, IEA based on TFE3 (Hsa)
- mnb: implicated via orthology, IEA based on DYRK1A (Hsa), mbk-1 (Cel)
- mof (males absent on the first): implicated via orthology, IEA based on KAT8 (Hsa)
- mTor: implicated via orthology, IEA based on MTOR (Hsa)
- mute: implicated via orthology, IEA based on gon4la (Dre)
- Naa15-16: implicated via orthology, IEA based on NAT1 (Sce)
- Nab2: implicated, CEA (P{GD11745}unspecified) PMID:25980665
- NfI: implicated via orthology, IEA based on NFIB (Hsa)
- Nmdar2: implicated via orthology, IEA based on GRIN2A (Hsa)
- nonA: implicated via orthology, IEA based on NONO (Hsa)
- nonA-l: implicated via orthology, IEA based on NONO (Hsa)
- Not3: implicated via orthology, IEA based on CNOT3 (Hsa)
- NSD: implicated via orthology, IEA based on NSD2 (Hsa)
- nsl1: implicated, CEA (P{NIG.4699R}unspecified) PMID:22544363
- Ork1 (Open rectifier K[+] channel 1): implicated via orthology, IEA based on KCNK4 (Hsa)
- osa: implicated via orthology, IEA based on ARID1B (Hsa), Arid1b (Mmu)
- Pak: implicated via orthology, IEA based on PAK1 (Hsa)
- Pdzd8: implicated via orthology, IEA based on PDZD8 (Hsa)
- Pgi: implicated via orthology, IEA based on GPI (Hsa)
- PIG-F: implicated via orthology, IEA based on PIGF (Hsa)
- poe (purity of essence): implicated, CEA (P{TRiP.HMS00739}unspecified) PMID:35447243
- Pp2C1: implicated via orthology, IEA based on PPM1D (Hsa)
- Prdm13: implicated via orthology, IEA based on PRDM13 (Hsa)
- Prosbeta6: implicated via orthology, IEA based on psmb1 (Dre)
- Pus7: implicated via orthology, IEA based on PUS7 (Sce)
- Rala (Ras-like protein A): implicated via orthology, IEA based on RALA (Hsa)
- Ras85D: implicated via orthology, IEA based on KRAS (Hsa)
- Rbf: implicated via orthology, IEA based on lin-35 (Cel)
- Rbf2: implicated via orthology, IEA based on lin-35 (Cel)
- Rbfox1: implicated, CEA (P{KK109100}unspecified) PMID:26876166
- Rga: implicated via orthology, IEA based on CNOT2 (Hsa)
- Rich (RIC1 homolog): implicated via orthology, IEA based on RIC1 (Hsa)
- row: implicated, CEA (P{GD12377}unspecified) PMID:26942287
- Rpt5: implicated via orthology, IEA based on PSMC3 (Hsa)
- Rtel1: implicated via orthology, IEA based on RTEL1 (Hsa)
- RtGEF: implicated via orthology, IEA based on ARHGEF6 (Hsa)
- S6kII: implicated via orthology, IEA based on RPS6KA3 (Hsa)
- SerRS: implicated via orthology, IEA based on SARS1 (Hsa)
- Set1: implicated via orthology, IEA based on SETD1B (Hsa)
- Set2: implicated via orthology, IEA based on SETD2 (Hsa)
- sfl: implicated, CEA (P{GD2336}unspecified) PMID:25125150
- shn: implicated via orthology, IEA based on Hivep2 (Mmu)
- simj: implicated, CEA (P{KK107461}unspecified) PMID:23644463
- sina: implicated via orthology, IEA based on SIAH1 (Hsa)
- SMC3: implicated via orthology, IEA based on SMC3 (Hsa)
- Sobp: implicated via orthology, IEA based on SOBP (Hsa)
- Sox102F: implicated via orthology, IEA based on SOX6 (Hsa)
- Sp7: implicated via orthology, IEA based on HPN (Hsa)
- SPE: implicated via orthology, IEA based on HPN (Hsa)
- spen: implicated via orthology, IEA based on SPEN (Hsa)
- spg: implicated via orthology, IEA based on DOCK3 (Hsa)
- ssp3: implicated via orthology, IEA based on SCAPER (Hsa)
- Taf6: implicated via orthology, IEA based on TAF6 (Hsa)
- Tao (Tao): implicated via orthology, IEA based on TAOK1 (Hsa)
- teq: implicated via orthology, IEA based on PRSS12 (Hsa)
- thoc6 (thoc6): implicated via orthology, IEA based on THOC6 (Hsa)
- trx: implicated via orthology, IEA based on KMT2A (Hsa)
- Ube3a: implicated, CEA (Ube3a<unspecified>) PMID:25935478; CEA (P{Ube3a.6myc}unspecified) PMID:25935478; CEA (P{GD450}unspecified) PMID:25935478; 2 more | implicated via orthology, IEA based on UBE3A (Hsa)
- Vha16-1: implicated via orthology, IEA based on VMA3 (Sce)
- Vha16-2: implicated via orthology, IEA based on VMA3 (Sce)
- Vha16-3: implicated via orthology, IEA based on VMA3 (Sce)
- Vha16-4: implicated via orthology, IEA based on VMA3 (Sce)
- Vha16-5: implicated via orthology, IEA based on VMA3 (Sce)
- wde: implicated, CEA (P{TRiP.HMS00205}unspecified) PMID:35447243
- Wdr62: implicated via orthology, IEA based on WDR62 (Hsa)
- woc: implicated via orthology, IEA based on QRICH1 (Hsa)
- xmas: implicated via orthology, IEA based on MCM3AP (Hsa)
- XNP (XNP): implicated via orthology, IEA based on ATRX (Hsa), xnp-1 (Cel)

Disease: intellectual disability
A specific developmental disorder that involves significant limitations both in mental functioning and in adaptive behavior such as communicating, taking care of him or herself, and social skills.
Identifier: DOID:1059
Synonyms: idiocy; intellectual deficiency; INTELLECTUAL DEVELOPMENTAL DISORDER; Intellectual Development Disorder; intellectual development disorders; Intellectual Disabilities
Parent terms: is a specific developmental disorder; is a Neurobehavioral Manifestations; is a Neurodevelopmental Disorders
Child terms with annotated genes: muscular dystrophy-dystroglycanopathy type B1 (7); Birk-Barel syndrome (2); deafness-dystonia-optic neuronopathy syndrome (4); Kahrizi syndrome (1); temtamy preaxial brachydactyly syndrome (1); syndromic intellectual disability (92); non-syndromic intellectual disability (28); spastic ataxia (9); cerebellar ataxia, impaired intellectual development, and dysequilibrium syndrome (14); nonprogressive cerebellar ataxia with mental retardation (1); Baraitser-Winter syndrome (7); Warburg micro syndrome (4); Van Maldergem syndrome (2); MASA syndrome (2); Simpson-Golabi-Behmel syndrome type 1 (1); Ohdo syndrome (2); autosomal dominant intellectual developmental disorder (141); autosomal recessive intellectual developmental disorder (115); hypoparathyroidism-retardation-dysmorphism syndrome (2); microcephaly with or without chorioretinopathy, lymphedema, or mental retardation (1); chromosome 15q11.2 deletion syndrome (2); chromosome 15q13.3 microdeletion syndrome (1); chromosome 15q24 deletion syndrome (1); chromosome 3q29 microdeletion syndrome (6); SATB2-associated syndrome (1); EAST syndrome (2); Mowat-Wilson syndrome (1); Pitt-Hopkins syndrome (3); Ritscher-Schinzel syndrome 2 (1); dicarboxylic aminoaciduria (1); cerebral cavernous malformation 3 (1); Brunner syndrome (1); cleft lip-palate-ectodermal dysplasia syndrome (1); hypotonia-cystinuria syndrome (1); ZTTK syndrome (1); CASGID syndrome (1); proximal renal tubular acidosis-ocular anomaly syndrome (1); Seckel syndrome 4 (1); autosomal recessive cutis laxa type III (2); brachycephaly, trichomegaly, and developmental delay (1); Yoon-Bellen neurodevelopmental syndrome (1); Parkinson's disease 25 (3); chromosome 16p11.2 deletion syndrome, 593-kb (16); intellectual disability and myopathy syndrome (1); Guillouet-Gordon syndrome (1); autosomal recessive spinocerebellar ataxia 12 (1); multiple congenital anomalies-hypotonia-seizures syndrome 3 (1); Marinesco-Sjogren syndrome (1); mandibulofacial dysostosis, Guion-Almeida type (1); congenital muscular dystrophy with cataracts and intellectual disability (2); spondyloepimetaphyseal dysplasia, Genevieve-type (1); Kleefstra syndrome (3); mosaic variegated aneuploidy syndrome (3); cerebellofaciodental syndrome (1); cerebrooculofacioskeletal syndrome 2 (1); cerebrooculofacioskeletal syndrome 4 (1); AMED syndrome (1); Lodder-Merla syndrome type 1 with impaired intellectual development and cardiac arrhythmia (1); frontonasal dysplasia 3 (2); craniofacial dysmorphism, skeletal anomalies, and mental retardation syndrome (2)
